Structure: liver (part 1 of 12)
Species: Mus musculus
Database: Alliance of Genome Resources curated wild-type expression
Identifier: EMAPA:16846
Parent terms: is a organ; part of liver and biliary system
Child terms with annotated genes: hepatic duct intrahepatic part (1); liver parenchyma (84); liver lobe (445); liver vasculature (43); biliary ductule (1)
Aspect: anatomical structure

Genes expressed here (5860):
- 0610005C13Rik: (TS28, RT-PCR) PMID:29716997
- 0710001D07Rik (RIKEN cDNA 0710001D07 gene): (TS24, RNA in situ) PMID:15226823
- 1110006E14Rik: (TS23, RNA in situ) PMID:23832304; (TS23, RT-PCR) PMID:23832304; 1 more
- 1500026H17Rik: (TS28, RT-PCR) PMID:29716997
- 1700012B09Rik: (TS28, RT-PCR) PMID:28666954; (TS26, RT-PCR) PMID:28666954
- 1700021F13Rik: (TS25, RT-PCR) PMID:36318802
- 1700028K03Rik: (TS28, RT-PCR) PMID:30949703
- 1810034E14Rik: (TS28, RT-PCR) PMID:29716997
- 1810041H14Rik: (TS28, RT-PCR) PMID:29716997
- 2010001A14Rik: (TS28, RT-PCR) PMID:29716997
- 2010110K18Rik: (TS28, RT-PCR) PMID:34861058
- 2310043M15Rik: (TS28, RT-PCR) PMID:29716997
- 2310061I04Rik: (TS21, RT-PCR) PMID:17431699; (TS28, RT-PCR) PMID:17431699
- 2410004B18Rik: (TS24, RNA in situ) PMID:15226823
- 2510002D24Rik: (TS19, RT-PCR) PMID:29571919; (TS21, RT-PCR) PMID:29571919; 2 more
- 2700033N17Rik: (TS20, RNA in situ) PMID:29237115
- 2810030D12Rik: (TS28, RT-PCR) PMID:29716997
- 2810429I04Rik: (TS27, RT-PCR) PMID:30553885
- 3110009M11Rik: (TS28, northern) PMID:11247670
- 4732463B04Rik: (TS28, RT-PCR) PMID:29716997
- 4732465J04Rik: (TS28, RT-PCR) PMID:29716997
- 4930447C04Rik: (TS28, RT-PCR) PMID:15703187
- 4930481A15Rik: (TS28, RT-PCR) PMID:29716997
- 4930503L19Rik: (TS28, RT-PCR) PMID:19622765
- 4933409K07Rik (RIKEN cDNA 4933409K07 gene): (TS28, RT-PCR) PMID:16901643
- 4933427D14Rik: (TS28, knock-in reporter) PMID:24194600
- 9030622O22Rik: (TS28, RT-PCR) PMID:24939938; (TS20, RT-PCR) PMID:24939938; 1 more
- A1cf: (TS28, knock-in reporter) PMID:24194600
- A2m: (TS27, RT-PCR) PMID:22260730; (TS21, RNA in situ) PMID:7514554; 4 more
- A330033J07Rik: (TS28, RT-PCR) PMID:29716997
- A930036K24Rik: (TS24, RNA in situ) PMID:15226823
- AA465934: (TS28, RT-PCR) PMID:12383505
- Aadac: (TS22, RNA in situ) PMID:14681479
- Aadat: (TS20, RT-PCR) PMID:10441733; (TS28, western) PMID:10441733; 5 more
- Aard: (TS21, RT-PCR) PMID:17486547; (TS28, RT-PCR) PMID:17486547
- Aars1: (TS22, RNA in situ) PMID:14681479
- Aass: (TS22, RNA in situ) PMID:14681479; (TS28, RT-PCR) PMID:11163791
- Aatf (apoptosis antagonizing transcription factor): (TS20, RNA in situ) PMID:11071758; (TS19, knock-in reporter) PMID:11071758; 2 more
- Abat: (TS22, RNA in situ) PMID:14681479
- Abca1: (TS21, RNA in situ) PMID:8617198; (TS28, knock-in reporter) PMID:24194600; 7 more
- Abca12: (TS28, RT-PCR) PMID:24293640
- Abca3: (TS28, western) PMID:17142808; (TS28, RT-PCR) PMID:16982851
- Abca7: (TS28, northern) PMID:11435699; (TS22, RNA in situ) PMID:14681479
- Abca8b (ATP-binding cassette, sub-family A member 8b): (TS22, RNA in situ) PMID:14681479; (TS28, knock-in reporter) PMID:24194600
- Abcb10: (TS21, northern) PMID:10835348; (TS22, RNA in situ) PMID:14681479; 3 more
- Abcb11: (TS27, RT-PCR) PMID:26926046; (TS22, northern) PMID:15349890; 7 more
- Abcb4: (TS22, RNA in situ) PMID:14681479
- Abcb6 (ATP-binding cassette, sub-family B member 6): (TS22, RNA in situ) PMID:17006453; (TS22, RNA in situ) PMID:14681479; 1 more
- Abcb7: (TS28, northern) PMID:16467350; (TS28, northern) PMID:9143506; 1 more
- Abcb8: (TS22, RNA in situ) PMID:14681479
- Abcc12 (ATP-binding cassette, sub-family C member 12): (TS28, RT-PCR) PMID:12801629
- Abcc2: (TS28, RT-PCR) PMID:26926046; (TS28, knock-in reporter) PMID:24194600; 3 more
- Abcc3: (TS22, RNA in situ) PMID:14681479
- Abcc4: (TS28, RT-PCR) PMID:26222436
- Abcc6: (TS28, RNase protection) PMID:15900406
- Abcd1: (TS28, northern) PMID:10504404
- Abcd2: (TS22, RNA in situ) PMID:14681479; (TS28, northern) PMID:10504404
- Abcd3: (TS28, northern) PMID:10504404; (TS22, RNA in situ) PMID:14681479
- Abcd4: (TS28, northern) PMID:10504404; (TS28, northern) PMID:9738957
- Abcf1: (TS19, knock-in reporter) PMID:28542262; (TS28, knock-in reporter) PMID:28542262
- Abcf2: (TS22, RNA in situ) PMID:14681479
- Abcg1: (TS28, RT-PCR) PMID:12466854; (TS28, RT-PCR); 2 more
- Abcg2: (TS21, RNA in situ) PMID:14651920; (TS19, RT-PCR) PMID:14697368; 5 more
- Abcg4: (TS22, RNA in situ) PMID:14681479; (TS28, RT-PCR) PMID:12137944
- Abcg5: (TS28, RT-PCR) PMID:22454430; (TS27, RT-PCR) PMID:22454430; 1 more
- Abcg8: (TS28, RT-PCR) PMID:22454430; (TS25, RT-PCR) PMID:22454430; 2 more
- Abhd1: (TS28, RT-PCR) PMID:11922611
- Abhd14a: (TS28, RT-PCR) PMID:14667578
- Abhd15: (TS28, knock-in reporter) PMID:24194600
- Abhd2: (TS28, knock-in reporter) PMID:15721306; (TS28, northern) PMID:15721306; 1 more
- Abhd3: (TS28, RT-PCR) PMID:11922611
- Abi1: (TS28, RT-PCR)
- Abi2: (TS20, RT-PCR) PMID:20376577
- Abl2: (TS23, RNA in situ) PMID:21267068
- Ablim3: (TS28, northern) PMID:17194709
- Abr: (TS23, RNA in situ) PMID:21267068
- Abracl: (TS23, RNA in situ) PMID:21267068; (TS22, RNA in situ) PMID:14681479
- Abt1: (TS28, northern) PMID:10648625
- Abtb1: (TS20, RNA in situ) PMID:15953540; (TS24, RNA in situ) PMID:15953540
- Acaa1a: (TS22, RT-PCR) PMID:22154759; (TS28, western) PMID:11461119; 17 more
- Acaa2: (TS22, RNA in situ) PMID:14681479; (TS23, RNA in situ) PMID:21267068
- Acaca: (TS28, RT-PCR) PMID:14662765; (TS28, RT-PCR) PMID:17210641; 3 more
- Acacb: (TS28, RT-PCR) PMID:14662765; (TS28, RT-PCR) PMID:17210641
- Acad8: (TS22, RNA in situ) PMID:14681479
- Acad9: (TS22, RNA in situ) PMID:14681479
- Acadl: (TS22, RNA in situ) PMID:14681479
- Acadm (acyl-Coenzyme A dehydrogenase, medium chain): (TS28, knock-in reporter) PMID:24194600; (TS28, northern) PMID:10754102; 2 more
- Acads (acyl-Coenzyme A dehydrogenase, short chain): (TS28, northern) PMID:10754102
- Acadsb: (TS22, RNA in situ) PMID:14681479; (TS28, RT-PCR) PMID:15939374
- Acadvl: (TS28, northern) PMID:10754102
- Acan: (TS20, RNA in situ) PMID:41155247
- Acap1: (TS28, knock-in reporter) PMID:24194600; (TS28, RT-PCR) PMID:27330119
- Acap2 (ArfGAP with coiled-coil, ankyrin repeat and PH domains 2): (TS28, RT-PCR) PMID:27330119
- Acap3: (TS28, RT-PCR) PMID:27330119; (TS28, western) PMID:27330119
- Acat1: (TS22, RT-PCR) PMID:25602705
- Acat2: (TS22, RNA in situ) PMID:14681479; (TS22, RT-PCR) PMID:25602705
- Acat3: (TS23, RNA in situ) PMID:21267068
- Acbd4: (TS23, RNA in situ) PMID:21267068
- Acd: (TS24, RT-PCR) PMID:28437249; (TS28, RT-PCR) PMID:15537664; 7 more
- Acer2: (TS28, RT-PCR) PMID:29401619
- Ache: (TS22, RNA in situ) PMID:14681479; (TS28, RT-PCR)
- Ackr1 (atypical chemokine receptor 1): (TS24, RNA in situ) PMID:15226823; (TS28, northern) PMID:10520743
- Ackr3 (atypical chemokine receptor 3): (TS21, northern) PMID:16940167; (TS27, RNA in situ) PMID:21246655; 2 more
- Ackr4: (TS28, RT-PCR)
- Ackr5: (TS28, knock-in reporter) PMID:24194600; (TS28, northern) PMID:9808778; 1 more
- Acly: (TS28, western) PMID:14662765; (TS28, RT-PCR) PMID:14662765; 4 more
- Aco1: (TS28, RT-PCR) PMID:23135277; (TS25, RT-PCR) PMID:27215380; 2 more
- Aco2 (aconitase 2, mitochondrial): (TS22, RNA in situ) PMID:17626619; (TS22, RNA in situ) PMID:14681479; 4 more
- Acot1: (TS22, RNA in situ) PMID:14681479
- Acot12: (TS22, RNA in situ) PMID:14681479
- Acot2 (acyl-CoA thioesterase 2): (TS22, RNA in situ) PMID:14681479
- Acot3 (acyl-CoA thioesterase 3): (TS22, RNA in situ) PMID:14681479
- Acot4: (TS22, RNA in situ) PMID:14681479
- Acot7 (acyl-CoA thioesterase 7): (TS24, RNA in situ) PMID:15226823; (TS22, RNA in situ) PMID:14681479
- Acox1: (TS19, RT-PCR) PMID:19865483; (TS28, northern) PMID:10504404; 25 more
- Acox2: (TS28, northern) PMID:11171065; (TS26, northern) PMID:11171065; 2 more
- Acp1: (TS28, RT-PCR) PMID:26213100; (TS22, RNA in situ) PMID:14681479
- Acp2: (TS28, RNA in situ) PMID:1506664; (TS28, northern) PMID:1506664
- Acp5: (TS22, RNA in situ) PMID:14681479
- Acsbg1: (TS28, RT-PCR) PMID:14516277
- Acsf2: (TS28, knock-in reporter) PMID:24194600
- Acsl1: (TS22, RNA in situ) PMID:14681479
- Acsl3 (acyl-CoA synthetase long-chain family member 3): (TS22, RNA in situ) PMID:14681479
- Acsl4: (TS22, RNA in situ) PMID:14681479; (TS28, northern) PMID:10828604; 1 more
- Acsl5: (TS28, knock-in reporter) PMID:24194600; (TS23, RNA in situ) PMID:21267068; 1 more
- Acsm2: (TS28, knock-in reporter) PMID:24194600
- Acss1: (TS22, RNA in situ) PMID:14681479; (TS22, RNA in situ) PMID:17626619
- Acss2: (TS19, RNA in situ) PMID:12049778; (TS28, northern) PMID:12049778; 2 more
- Acta1: (TS28, RT-PCR)
- Acta2: (TS26, immunohistochemistry) PMID:32886109; (TS25, immunohistochemistry) PMID:22298767; 9 more
- Actb: (TS22, RT-PCR) PMID:22260730; (TS28, northern) PMID:12191433; 10 more
- Actc1 (actin, alpha, cardiac muscle 1): (TS22, RNA in situ) PMID:14681479; (TS23, RNA in situ) PMID:21267068
- Actg1: (TS28, knock-in reporter) PMID:24194600
- Actl6a: (TS23, RNA in situ) PMID:21267068
- Actr3: (TS28, western) PMID:18035060; (TS28, northern) PMID:18035060
- Actr8: (TS28, knock-in reporter) PMID:24194600
- Acvr1: (TS28, knock-in reporter) PMID:24194600; (TS28, northern) PMID:7577669
- Acvr1b (activin A receptor, type 1B): (TS28, northern) PMID:7577669
- Acvr2a: (TS28, RT-PCR) PMID:9610356
- Acvrl1: (TS28, RT-PCR); (TS28, knock-in reporter)
- Ada: (TS28, RT-PCR)
- Adam10: (TS21, RNA in situ) PMID:11032903; (TS25, RNA in situ) PMID:11032903; 3 more
- Adam11: (TS28, RNA in situ) PMID:12088751
- Adam17: (TS21, RNA in situ) PMID:11032903; (TS25, RNA in situ) PMID:11032903; 1 more
- Adam21: (TS28, RT-PCR)
- Adam23: (TS28, RT-PCR) PMID:24589776; (TS27, RT-PCR) PMID:24589776
- Adam33: (TS28, RT-PCR) PMID:11897009
- Adam8: (TS22, RNA in situ) PMID:15580619; (TS22, RT-PCR) PMID:28358362
- Adamts1: (TS23, RNase protection) PMID:12049787; (TS28, RNase protection) PMID:12049787; 7 more
- Adamts10: (TS28, RT-PCR) PMID:15112104; (TS28, northern) PMID:15355968
- Adamts15: (TS28, knock-in reporter) PMID:24194600
- Adamts16: (TS19, RNA in situ) PMID:29625437
- Adamts18: (TS28, RT-PCR) PMID:27638769
- Adamts5: (TS28, knock-in reporter); (TS28, RT-PCR)
- Adamtsl2: (TS24, immunohistochemistry) PMID:17509843; (TS28, northern) PMID:17509843; 2 more
- Adamtsl4: (TS28, RT-PCR) PMID:12706885
- Adamtsl5: (TS28, western) PMID:23010571; (TS24, immunohistochemistry) PMID:23010571; 1 more
- Adar: (TS17, immunohistochemistry) PMID:11099415; (TS22, immunohistochemistry) PMID:11099415; 5 more
- Adat1: (TS22, RNA in situ) PMID:14681479
- Adck2: (TS28, knock-in reporter) PMID:24194600
- Adcy10: (TS28, RT-PCR) PMID:10737962
- Adcy3: (TS22, RNA in situ) PMID:14681479; (TS28, RT-PCR)
- Adcy4: (TS22, RNA in situ) PMID:14681479; (TS28, RT-PCR)
- Adcy5: (TS22, RNA in situ) PMID:14681479
- Adcy6: (TS22, RNA in situ) PMID:14681479; (TS28, knock-in reporter) PMID:24194600
- Adcy7: (TS22, RNA in situ) PMID:14681479; (TS22, RNA in situ) PMID:16615126; 1 more
- Adcy9: (TS22, RNA in situ) PMID:14681479; (TS23, RNA in situ) PMID:21267068
- Add1: (TS22, northern) PMID:18723693
- Add2: (TS23, RNA in situ) PMID:21267068; (TS22, northern) PMID:18723693
- Add3: (TS22, northern) PMID:18723693
- Adgra3: (TS17, RNA in situ) PMID:18848646
- Adgrb2: (TS28, knock-in reporter)
- Adgrd1 (adhesion G protein-coupled receptor D1): (TS28, RT-PCR) PMID:31202927
- Adgre1: (TS27, RT-PCR) PMID:23762286; (TS26, immunohistochemistry) PMID:12101265; 33 more
- Adgre5: (TS28, RT-PCR); (TS28, knock-in reporter)
- Adgrf1: (TS28, RT-PCR) PMID:22837050
- Adgrf5 (adhesion G protein-coupled receptor F5): (TS28, RT-PCR) PMID:23590306; (TS28, RT-PCR) PMID:22837050
- Adgrg1: (TS22, western) PMID:25840412; (TS18, RNA in situ) PMID:25840412; 1 more
- Adgrg6: (TS28, RT-PCR) PMID:21124978; (TS28, RT-PCR) PMID:15189448
- Adh1: (TS23, RNA in situ) PMID:16047160; (TS22, RNA in situ) PMID:8892527; 6 more
- Adh5: (TS24, RNA in situ) PMID:8892527; (TS28, RT-PCR) PMID:12128098; 1 more
- Adh7: (TS28, RT-PCR) PMID:12128098; (TS28, RT-PCR) PMID:15765518; 4 more
- Adi1: (TS22, RNA in situ) PMID:14681479
- Adipor1: (TS28, knock-in reporter) PMID:24194600; (TS23, RNA in situ) PMID:15939384; 4 more
- Adipor2: (TS28, knock-in reporter) PMID:24194600; (TS28, knock-in reporter); 3 more
- Adk: (TS22, RNA in situ) PMID:14681479; (TS28, RT-PCR)
- Adm: (TS24, immunohistochemistry) PMID:9724050; (TS23, immunohistochemistry) PMID:9724050; 7 more
- Adnp2: (TS28, RT-PCR) PMID:18179478
- Adora1: (TS28, RT-PCR); (TS28, knock-in reporter) PMID:24194600
- Adora2a: (TS28, RT-PCR)
- Adra2a: (TS28, knock-in reporter) PMID:24194600; (TS20, RNA in situ) PMID:9415717
- Adra2b: (TS20, RNA in situ) PMID:9415717; (TS28, RT-PCR) PMID:17636168
- Adrb1: (TS28, RT-PCR)
- Adrb2: (TS19, RT-PCR) PMID:19865483; (TS28, RT-PCR) PMID:15791602; 3 more
- Adrm1: (TS28, immunohistochemistry) PMID:26222436; (TS28, western) PMID:26222436
- Adsl (adenylosuccinate lyase): (TS22, RNA in situ) PMID:14681479
- Adss1: (TS21, RNA in situ) PMID:8798436; (TS17, RNA in situ) PMID:8798436
- Adss2 (adenylosuccinate synthase 2): (TS22, RNA in situ) PMID:14681479
- Aebp2: (TS28, western) PMID:41168462
- AF357359: (TS27, northern) PMID:19264764
- AF357425: (TS27, northern) PMID:19264764
- AF357426 (snoRNA AF357426): (TS27, northern) PMID:19264764
- AF357428: (TS27, northern) PMID:19264764
- Aff1 (AF4/FMR2 family, member 1): (TS24, northern) PMID:9880680; (TS20, northern) PMID:9880680; 12 more
- Aff4: (TS23, RNA in situ) PMID:21267068; (TS22, RNA in situ) PMID:14681479; 1 more
- Afg1l: (TS28, RT-PCR) PMID:12079282
- Afm: (TS26, RT-PCR) PMID:19733224; (TS27, RT-PCR) PMID:19733224; 1 more
- Afp: (TS28, western) PMID:22497843; (TS28, western) PMID:28178526; 127 more
- Agbl1: (TS27, RT-PCR) PMID:16952463; (TS28, RT-PCR) PMID:16952463
- Agbl2: (TS28, RT-PCR) PMID:16952463; (TS27, RT-PCR) PMID:16952463
- Agbl3: (TS28, RT-PCR) PMID:16952463; (TS27, RT-PCR) PMID:16952463
- Ager (advanced glycosylation end product-specific receptor): (TS24, immunohistochemistry) PMID:19679874
- Agfg2: (TS23, RNA in situ) PMID:21267068
- Agl: (TS25, RT-PCR) PMID:27215380; (TS28, RT-PCR) PMID:17937387
- Ago1: (TS26, RT-PCR) PMID:34907157; (TS20, RT-PCR) PMID:34907157; 2 more
- Ago2 (argonaute RISC catalytic subunit 2): (TS26, RT-PCR) PMID:34907157; (TS23, western) PMID:34907157; 6 more
- Ago3: (TS20, RT-PCR) PMID:34907157; (TS23, RT-PCR) PMID:34907157; 2 more
- Ago4: (TS28, RT-PCR) PMID:34907157; (TS26, RT-PCR) PMID:34907157; 2 more
- Agpat1: (TS28, knock-in reporter) PMID:24194600
- Agpat2: (TS23, RNA in situ) PMID:21267068; (TS22, RNA in situ) PMID:14681479
- Agpat3: (TS23, RNA in situ) PMID:21267068; (TS28, RT-PCR) PMID:12466854; 1 more
- Agpat4: (TS26, RT-PCR) PMID:40737432; (TS24, RT-PCR) PMID:40737432; 2 more
- Agpat5 (1-acylglycerol-3-phosphate O-acyltransferase 5): (TS24, RNA in situ) PMID:15226823; (TS22, RNA in situ) PMID:14681479
- Agr2: (TS28, northern) PMID:9790916
- Agrn: (TS28, northern) PMID:11018052
- Agt: (TS22, RNA in situ) PMID:9039002; (TS25, northern) PMID:9039002; 4 more
- Agtpbp1: (TS28, RT-PCR) PMID:16952463; (TS27, RT-PCR) PMID:16952463
- Agtr1a: (TS28, RT-PCR) PMID:8074205; (TS22, RNA in situ) PMID:7731139; 3 more
- Agtr1b: (TS28, northern) PMID:8074205
- Agtr2: (TS28, northern) PMID:7728985; (TS28, RT-PCR) PMID:7728985; 1 more
- Agtrap: (TS28, RT-PCR) PMID:27914912
- Agxt: (TS28, RNase protection) PMID:11225057; (TS28, northern) PMID:11225057
- Agxt2: (TS22, RNA in situ) PMID:14681479
- Ahctf1: (TS28, RT-PCR) PMID:11952839; (TS24, RT-PCR) PMID:11952839; 7 more
- Ahcy: (TS23, RT-PCR) PMID:34702858; (TS28, RT-PCR) PMID:34702858; 6 more
- Ahcyl1: (TS22, RNA in situ) PMID:14681479
- Ahr: (TS23, immunohistochemistry) PMID:8589437; (TS16, immunohistochemistry) PMID:12215427; 11 more
- Ahsg: (TS27, western) PMID:25888842; (TS27, northern) PMID:7504460; 3 more
- Ahsp: (TS23, RNA in situ) PMID:21267068
- AI837181: (TS28, knock-in reporter) PMID:24194600
- Aifm1: (TS28, RT-PCR) PMID:26004228; (TS28, western) PMID:26004228; 1 more
- Aimp1: (TS27, western) PMID:10878614; (TS24, western) PMID:10878614; 11 more
- Aip: (TS26, western) PMID:19447165; (TS28, western) PMID:19447165
- Aire: (TS28, RT-PCR) PMID:12466854; (TS22, RNA in situ) PMID:12466854
- Airn: (TS22, RT-PCR) PMID:20168089
- Ak2: (TS28, RT-PCR); (TS28, RT-PCR) PMID:24587121; 2 more
- Ak3: (TS22, RNA in situ) PMID:14681479
- Ak4: (TS28, RT-PCR) PMID:31202927; (TS22, RNA in situ) PMID:14681479
- Akap1: (TS28, northern) PMID:9065479; (TS28, western) PMID:9065479
- Akap10: (TS28, northern) PMID:9326583; (TS28, knock-in reporter) PMID:24194600
- Akap11: (TS28, knock-in reporter) PMID:24194600
- Akap17b: (TS28, RT-PCR) PMID:17302988
- Akap8: (TS22, RNA in situ) PMID:14681479
- Akr1a1: (TS27, western) PMID:33549889; (TS28, northern) PMID:10842086; 3 more
- Akr1b1: (TS28, northern) PMID:7851421; (TS22, RNA in situ) PMID:14681479
- Akr1c14: (TS28, knock-in reporter) PMID:24194600
- Akr1c6: (TS28, northern) PMID:9224647; (TS23, RNA in situ) PMID:21267068; 1 more
- Akr1d1: (TS28, knock-in reporter) PMID:24194600; (TS22, RNA in situ) PMID:14681479
- Akt1: (TS20, western) PMID:23529017; (TS23, western) PMID:23529017; 11 more
- Akt2: (TS28, RT-PCR) PMID:12783884; (TS19, RNA in situ) PMID:9620559; 5 more
- Akt3: (TS27, western) PMID:16287854; (TS28, RT-PCR) PMID:12783884; 1 more
- Aktip: (TS28, northern) PMID:9383278
- Alad: (TS22, RNase protection) PMID:8692689; (TS28, nuclease S1) PMID:8692689; 4 more
- Alas1: (TS22, RNA in situ) PMID:14681479; (TS23, RNA in situ) PMID:21267068; 2 more
- Alas2: (TS20, RT-PCR) PMID:15914564; (TS24, RT-PCR) PMID:31813828; 8 more
- Alb: (TS25, RNA in situ) PMID:1685988; (TS24, western) PMID:12297623; 86 more
- Albfm1: (TS27, RT-PCR) PMID:19733224; (TS26, RT-PCR) PMID:19733224; 2 more
- Alcam: (TS21, immunohistochemistry) PMID:22298767; (TS28, RT-PCR) PMID:24562769; 1 more
- Aldh18a1 (aldehyde dehydrogenase 18 family, member A1): (TS22, RNA in situ) PMID:14681479
- Aldh1a1: (TS27, RT-PCR) PMID:19737349; (TS24, RT-PCR) PMID:19737349; 11 more
- Aldh1a2: (TS17, immunohistochemistry) PMID:18028902; (TS20, immunohistochemistry) PMID:18028902; 10 more
- Aldh1a3: (TS22, RT-PCR) PMID:19737349; (TS20, RT-PCR) PMID:19737349; 5 more
- Aldh1a7 (aldehyde dehydrogenase family 1, subfamily A7): (TS22, RT-PCR) PMID:25857663
- Aldh1b1: (TS22, RNA in situ) PMID:14681479
- Aldh1l1: (TS28, RT-PCR) PMID:17937387; (TS22, RNA in situ) PMID:14681479
- Aldh2: (TS22, RNA in situ) PMID:14681479; (TS22, RT-PCR) PMID:28358362; 2 more
- Aldh3a1: (TS28, RT-PCR) PMID:12128098
- Aldh3a2: (TS28, RT-PCR) PMID:12128098; (TS22, RNA in situ) PMID:14681479
- Aldh4a1: (TS22, RNA in situ) PMID:14681479
- Aldh7a1: (TS18, RT-PCR) PMID:34702858; (TS25, RT-PCR) PMID:34702858; 5 more
- Aldh8a1: (TS22, RNA in situ) PMID:16615129; (TS26, RNA in situ) PMID:16615129
- Aldoa: (TS28, knock-in reporter) PMID:24194600; (TS22, RNA in situ) PMID:14681479; 4 more
- Aldob: (TS28, knock-in reporter) PMID:24194600; (TS25, RT-PCR) PMID:27215380; 2 more
- Aldoc: (TS28, RT-PCR) PMID:31202927; (TS25, RT-PCR) PMID:27215380; 1 more
- Alg11 (ALG11 alpha-1,2-mannosyltransferase): (TS28, knock-in reporter) PMID:24194600
- Alg2: (TS22, RNA in situ) PMID:14681479; (TS28, knock-in reporter) PMID:24194600
- Alg3: (TS22, RNA in situ) PMID:14681479
- Alg8: (TS22, RNA in situ) PMID:14681479
- Alk: (TS19, immunohistochemistry) PMID:16458083; (TS17, immunohistochemistry) PMID:16458083; 3 more
- Alkbh1: (TS28, RT-PCR) PMID:21072209
- Alkbh5: (TS26, RT-PCR) PMID:35874829
- Alox12: (TS22, RNA in situ) PMID:14681479; (TS22, northern) PMID:19633199
- Alox15: (TS22, RNA in situ) PMID:14681479
- Alox5ap: (TS23, RNA in situ) PMID:19358825; (TS26, RNA in situ) PMID:19358825; 5 more
- Alpl: (TS28, RT-PCR) PMID:2133555; (TS28, RT-PCR) PMID:18997814; 2 more
- Als2: (TS28, western) PMID:18558633; (TS28, western) PMID:15686953; 2 more
- Alx3: (TS17, RNA in situ) PMID:20059953; (TS19, RNA in situ) PMID:20059953
- Alyref: (TS28, northern) PMID:9119228
- Amacr: (TS22, RNA in situ) PMID:14681479
- Ambp: (TS27, northern) PMID:7504460; (TS19, RNA in situ) PMID:12204273; 7 more
- Amd1 (S-adenosylmethionine decarboxylase 1): (TS22, RNA in situ) PMID:14681479; (TS23, RNA in situ) PMID:21267068
- Amd2: (TS22, RNA in situ) PMID:14681479; (TS23, RNA in situ) PMID:21267068
- Amdhd1: (TS28, knock-in reporter) PMID:24194600
- Amfr: (TS24, RNA in situ) PMID:15226823
- Amh: (TS28, RNase protection) PMID:8541848; (TS28, RNase protection) PMID:7600978; 1 more
- Amhr2: (TS28, RT-PCR) PMID:31202927
- Amigo1 (adhesion molecule with Ig like domain 1): (TS28, RT-PCR) PMID:12629050
- Amigo2: (TS28, RT-PCR) PMID:12629050
- Amigo3 (adhesion molecule with Ig like domain 3): (TS28, RT-PCR) PMID:12629050
- Ampd1: (TS26, RT-PCR) PMID:27775065; (TS26, western) PMID:27775065
- Ampd3: (TS22, RNA in situ) PMID:14681479
- Amph (amphiphysin): (TS25, RT-PCR) PMID:37042948; (TS23, RT-PCR) PMID:37042948
- Amy: (TS28, RT-PCR); (TS28, northern) PMID:2294404
- Anapc7: (TS27, western) PMID:34942119; (TS28, western) PMID:34942119
- Ang: (TS28, knock-in reporter) PMID:24194600
- Ang3: (TS28, northern) PMID:9032278
- Angpt1: (TS23, RNA in situ) PMID:21267068
- Angpt2: (TS28, RT-PCR) PMID:19164599; (TS19, RT-PCR) PMID:19164599; 2 more
- Angptl1: (TS28, RT-PCR) PMID:17676644
- Angptl3: (TS27, RT-PCR) PMID:20385801; (TS23, RT-PCR) PMID:20385801; 5 more
- Angptl4: (TS28, northern) PMID:10866690; (TS28, northern) PMID:10698685; 2 more
- Ank1: (TS22, RT-PCR) PMID:27848995; (TS22, RT-PCR) PMID:28751503; 2 more
- Ankfy1: (TS27, western) PMID:10092534; (TS27, northern) PMID:10092534; 3 more
- Ankk1: (TS28, western) PMID:19853839; (TS28, RT-PCR) PMID:19853839
- Ankmy2: (TS28, western) PMID:25077969
- Ankrd1: (TS28, knock-in reporter) PMID:24194600
- Ankrd13c: (TS23, RNA in situ) PMID:21267068
- Ankrd17: (TS28, RT-PCR) PMID:17431699; (TS17, RT-PCR) PMID:11165478; 3 more
- Ankrd26: (TS28, northern) PMID:18162531
- Ankrd27: (TS28, RT-PCR) PMID:16525121
- Ankrd37: (TS28, RT-PCR) PMID:31202927
- Ankrd54: (TS28, northern) PMID:19064729
- Anks4b: (TS28, western) PMID:15461667; (TS28, northern) PMID:15461667; 1 more
- Anks6: (TS27, RNA in situ) PMID:32886109; (TS23, RNA in situ) PMID:32886109; 2 more
- Anln: (TS21, immunohistochemistry) PMID:38605277
- Anp32a: (TS22, RNA in situ) PMID:14681479
- Anp32e: (TS24, RNA in situ) PMID:15226823
- Anpep: (TS22, RNA in situ) PMID:14681479; (TS28, immunohistochemistry) PMID:17360568
- Antkmt: (TS28, knock-in reporter) PMID:24194600
- Antxr1: (TS27, RT-PCR) PMID:32244499; (TS28, RT-PCR) PMID:32244499
- Anxa11: (TS22, RNA in situ) PMID:14681479
- Anxa5: (TS28, RT-PCR)
- Aoc3 (amine oxidase, copper containing 3): (TS28, western) PMID:18729210; (TS22, western) PMID:18729210
- Aopep (aminopeptidase O): (TS28, knock-in reporter) PMID:17803194; (TS28, northern) PMID:17803194
- Ap2a1: (TS23, RNA in situ) PMID:21267068
- Ap2b1: (TS28, RT-PCR) PMID:12383505; (TS22, RNA in situ) PMID:14681479
- Ap2m1: (TS22, RNA in situ) PMID:14681479
- Ap4e1: (TS20, knock-in reporter) PMID:24194600; (TS28, knock-in reporter) PMID:24194600
- Apaf1: (TS28, western) PMID:18037375; (TS26, western) PMID:18037375
- Apbb1: (TS28, northern) PMID:8894693
- Apbb1ip: (TS23, RNA in situ) PMID:21267068; (TS28, northern) PMID:9407065
- Apbb2: (TS28, knock-in reporter) PMID:24194600
- Apc: (TS28, RT-PCR)
- Apcs: (TS28, RT-PCR) PMID:16469704; (TS28, northern) PMID:16469704; 3 more
- Apex1: (TS23, RNA in situ) PMID:21267068
- Aph1a: (TS28, knock-in reporter) PMID:24194600
- Apln: (TS28, knock-in reporter) PMID:24194600
- Aplp1: (TS28, northern) PMID:7539437
- Apoa1: (TS26, northern) PMID:9611252; (TS28, RT-PCR) PMID:15265030; 6 more
- Apoa2: (TS22, RNA in situ) PMID:14681479; (TS17, RNA in situ) PMID:26238476
- Apoa4: (TS26, RT-PCR) PMID:18617288; (TS22, RT-PCR) PMID:18617288; 1 more
- Apob: (TS28, RT-PCR) PMID:9026532; (TS28, RT-PCR) PMID:15265030; 6 more
- Apobec1: (TS28, RT-PCR) PMID:15448152
- Apobec3: (TS22, RNA in situ) PMID:14681479
- Apoc1: (TS28, northern) PMID:8276416; (TS20, northern) PMID:8276416
- Apoc2: (TS28, RT-PCR) PMID:7691714; (TS28, northern) PMID:7691714; 1 more
- Apoc4: (TS20, northern) PMID:8088778; (TS28, northern) PMID:8088778
- Apoe: (TS20, RT-PCR) PMID:20376577; (TS28, RT-PCR); 3 more
- Apof: (TS28, knock-in reporter) PMID:24194600
- Apol8 (apolipoprotein L 8): (TS23, RNA in situ) PMID:21267068
- Apom: (TS28, RT-PCR) PMID:15102887; (TS28, knock-in reporter) PMID:24194600; 2 more
- App: (TS28, RT-PCR) PMID:12466854; (TS22, RNA in situ) PMID:12466854; 1 more
- Appl1: (TS28, western) PMID:20665729
- Aprt: (TS22, RNA in situ) PMID:14681479
- Aqp1: (TS28, knock-in reporter) PMID:24194600; (TS23, RNA in situ) PMID:21267068
- Aqp11: (TS28, knock-in reporter) PMID:24194600
- Aqp7: (TS28, RT-PCR) PMID:11066060
- Aqp8: (TS22, northern) PMID:14512882; (TS27, immunohistochemistry) PMID:14512882; 12 more
- Aqp9: (TS28, RT-PCR) PMID:11066060; (TS28, RT-PCR) PMID:10788316
- Araf (Araf proto-oncogene, serine/threonine kinase): (TS28, northern) PMID:1690378; (TS28, northern) PMID:10704835
- Arap1: (TS28, knock-in reporter) PMID:24194600
- Arf1: (TS28, knock-in reporter) PMID:24194600
- Arf3: (TS22, RNA in situ) PMID:14681479
- Arf6: (TS23, RNA in situ) PMID:21069828; (TS26, western) PMID:21069828; 6 more
- Arfgap2 (ARF GTPase activating protein 2): (TS24, RNA in situ) PMID:15226823
- Arfrp1: (TS28, western) PMID:11839814
- Arg1: (TS22, RNA in situ) PMID:14681479; (TS21, RNA in situ) PMID:12049781; 4 more
- Arglu1: (TS28, RT-PCR) PMID:30698747
- Arhgap11a: (TS24, RNA in situ) PMID:15226823; (TS22, RNA in situ) PMID:14681479
- Arhgap20: (TS27, RT-PCR) PMID:17567914
- Arhgap32: (TS28, northern) PMID:12819203
- Arhgap39: (TS28, western) PMID:28368047
- Arhgap5: (TS26, western) PMID:12015964; (TS22, RNA in situ) PMID:17953485; 1 more
- Arhgdib: (TS28, northern) PMID:7512369
- Arhgef1 (Rho guanine nucleotide exchange factor 1): (TS28, western) PMID:27489999
- Arhgef10: (TS28, knock-in reporter) PMID:24194600; (TS28, northern) PMID:12799088
- Arhgef10l: (TS28, northern) PMID:12799088
- Arhgef11: (TS28, northern) PMID:12799088
- Arhgef12: (TS28, northern) PMID:12799088; (TS28, knock-in reporter) PMID:24194600
- Arhgef15: (TS28, knock-in reporter) PMID:24194600
- Arhgef18: (TS28, northern) PMID:12799088
- Arhgef2: (TS28, northern) PMID:12799088
- Arhgef25: (TS28, northern) PMID:12799088
- Arhgef3: (TS28, northern) PMID:12799088
- Arhgef6: (TS28, northern) PMID:12799088
- Arhgef7 (Rho guanine nucleotide exchange factor): (TS28, northern) PMID:12799088
- Arid5b: (TS19, RNA in situ) PMID:11404092; (TS16, RNA in situ) PMID:11404092; 1 more
- Arih2: (TS28, knock-in reporter) PMID:24194600
- Arl15: (TS28, western) PMID:37773757
- Arl4a: (TS28, northern) PMID:10980193
- Arl4d: (TS28, northern) PMID:12414990
- Arl6: (TS28, RT-PCR) PMID:20333246
- Armcx2: (TS28, RT-PCR) PMID:15759267
- Arnt: (TS23, RNA in situ) PMID:12502753; (TS23, RNA in situ) PMID:11025203; 24 more
- Arpc5l: (TS28, knock-in reporter) PMID:24194600
- Arrb1: (TS26, western) PMID:21824517
- Arrb2: (TS26, western) PMID:21824517; (TS28, knock-in reporter) PMID:24194600
- Arrdc3 (arrestin domain containing 3): (TS24, RNA in situ) PMID:15226823
- Art1 (ADP-ribosyltransferase 1): (TS28, RT-PCR) PMID:11587854
- Art4: (TS22, RNA in situ) PMID:14681479
- Arvcf: (TS28, RT-PCR) PMID:14614146
- Asah2: (TS28, northern) PMID:14557071
- Asap1: (TS28, western) PMID:9819391; (TS28, western) PMID:31246957; 1 more
- Asap2: (TS24, western) PMID:25982384
- Asb2 (ankyrin repeat and SOCS box-containing 2): (TS28, RT-PCR) PMID:34845242
- Asb4 (ankyrin repeat and SOCS box-containing 4): (TS22, RT-PCR) PMID:20168089; (TS22, RNA in situ) PMID:14681479; 2 more
- Ascl2: (TS22, RT-PCR) PMID:20168089; (TS22, RNA in situ) PMID:14681479
- Asf1a: (TS28, RT-PCR) PMID:21987787
- Asgr1: (TS27, RT-PCR) PMID:32023452; (TS28, RT-PCR) PMID:15939374; 2 more
- Asl: (TS27, northern) PMID:7504460; (TS26, northern) PMID:7504460; 2 more
- Asns (asparagine synthetase): (TS23, RNA in situ) PMID:21267068; (TS28, northern) PMID:17983586; 1 more
- Aspa: (TS22, RNA in situ) PMID:14681479
- Aspm: (TS21, RNA in situ) PMID:12351193
- Ass1: (TS22, RNA in situ) PMID:14681479
- Astn2: (TS28, western) PMID:20573900
- Atad2: (TS28, RT-PCR) PMID:20581866
- Atad3a: (TS28, western) PMID:24239551
- Atad5: (TS23, RNA in situ) PMID:21267068
- Atat1: (TS28, RT-PCR) PMID:23275437; (TS28, RT-PCR) PMID:23720746
- Atf1: (TS26, western) PMID:12015964
- Atf2: (TS28, knock-in reporter) PMID:24194600
- Atf3: (TS28, RT-PCR)
- Atf4: (TS28, RT-PCR) PMID:11025215; (TS19, RNA in situ) PMID:11806972; 4 more
- Atf5: (TS23, RNA in situ) PMID:21267068; (TS22, RNA in situ) PMID:14681479; 1 more
- Atf6 (activating transcription factor 6): (TS28, western) PMID:30635284
- Atf6b: (TS28, knock-in reporter) PMID:24194600; (TS22, RNA in situ) PMID:14681479
- Atf7ip: (TS24, RNA in situ) PMID:10777215; (TS22, RNA in situ) PMID:10777215
- Atf7ip2: (TS21, RT-PCR) PMID:17431699; (TS22, RT-PCR) PMID:16850184
- Atg3 (autophagy related 3): (TS28, knock-in reporter) PMID:24194600
- Atg9a: (TS28, western) PMID:31142229
- Atic (5-aminoimidazole-4-carboxamide ribonucleotide formyltransferase/IMP cyclohydrolase): (TS22, RNA in situ) PMID:14681479; (TS28, RT-PCR) PMID:17937387
- Atm: (TS22, RNA in situ) PMID:10915761; (TS28, western) PMID:8969240
- Atmin (ATM interactor): (TS22, northern) PMID:22167198
- Atn1: (TS28, knock-in reporter) PMID:24194600; (TS28, northern) PMID:9070948
- Atoh7: (TS28, RT-PCR) PMID:21441919
- Atoh8: (TS20, RNA in situ) PMID:25578518; (TS28, northern) PMID:16937370
- Atp11a (ATPase, class VI, type 11A): (TS28, northern) PMID:11015572
- Atp13a2: (TS28, knock-in reporter) PMID:24194600
- Atp1a1 (ATPase, Na+/K+ transporting, alpha 1 polypeptide): (TS22, RNA in situ) PMID:14681479
- Atp1b2: (TS22, RNA in situ) PMID:14681479
- Atp1b3: (TS22, RNA in situ) PMID:14681479; (TS28, northern) PMID:9003452
- Atp23: (TS26, RT-PCR) PMID:35682694; (TS28, western) PMID:35682694; 1 more
- Atp2a2: (TS28, knock-in reporter) PMID:24194600
- Atp2b1 (ATPase, Ca++ transporting, plasma membrane 1): (TS26, RNA in situ) PMID:10434059
- Atp2b2: (TS22, RT-PCR) PMID:25857663
- Atp2b4: (TS26, RNA in situ) PMID:10434059; (TS22, RNA in situ) PMID:14681479; 3 more
- Atp2c1: (TS28, northern) PMID:17597066
